# pyrimidine nucleotide binding

Organism: Escherichia coli K-12
Source: Gene Ontology annotations
Aspect: molecular function
Evidence codes: IPI physical interaction

Binding to a pyrimidine nucleotide, a pyrimidine nucleoside esterified with (ortho)phosphate.

Complexes and other annotated entities (1):
- Ribonucleoside-diphosphate reductase 1 complex: enables, IPI PMID:9395490

Further genes annotated to more specific terms (1):
- nrdD (anaerobic ribonucleoside-triphosphate reductase)

Identifier: GO:0019103
Parent terms: is a nucleotide binding
Child terms with annotated genes: pyrimidine deoxyribonucleotide binding (1)
